Organism: Homo sapiens
Source: ChEA3 tissue library, fibroblast
Content: genes co-expressed with the factor in samples of this tissue

Co-expressed genes (300):
PER1, DDIT4, MCL1, FKBP5, PPAN, SF1, MYBBP1A, CNOT3, CLUH, FLNB, OGDH, VEGFA, YBX3, SF3A2, FGD3, AFAP1, QSOX2, PPP1R15A, SUSD2, SERPINE1, JUNB, PES1, ATXN2L, VAV2, GADD45B,
PACSIN2, PTBP1, MTA1, CHERP, VARS1, INCENP, SAFB, ALOX12B, NSUN2, CLASRP, DHX37, TCOF1, INTS1, RAVER1, RTEL1, TAF4, MAOA, CDHR1, ITPR3, EIF4G1, HSPA12B, CRNN, CD177, ARHGEF1, SENP3,
RPL23AP42, NDRG1, GREP1, CH507-42P11.8, VWA1, MYH9, DUSP5, CXCR1, NPHP4, PRRC2A, SF3A1, DCAF15, LAMB3, ATP1A1, GMEB2, SYMPK, SLC43A3, ABL1, TSPAN15, GTF2H4, SART1, KLK14, CEP131, CARM1, U2AF2,
SEC16A, PRKCSH, ATAD3B, CLSTN1, HIRA, KDM2A, URB1, CA9, CAD, SCRIB, SRRM2, SRRT, TTLL12, XAB2, RPTN, SBNO2, GCN1, RAPH1, ARTN, TWNK, CPSF7, CEP72, DHX34, MDC1, AXIN1,
MOGS, TBX20, RP11-807H22.6, MNMIP1, PHRF1, NOL6, TAF4B, NDOR1, FXYD4, ATAD3A, NAGS, EFNA1, PHC2, SRMS, SND1, NCK2, MAML1, MYO9B, JUN, NPTX2, GRK2, DLST, NUP153, GYS1, SMARCD2,
RBM10, HNRNPUL2-BSCL2, TRMT1, EIF3B, BMX, MFSD12, DDX39B, PIM1, PLCB3, HOXD1, PABPC4, ARHGEF2, BOP1, E2F4, PKP1, CDSN, HDGF, EIF3C, NCOR2, AQP9, ARFGAP1, ACIN1, BHLHE40, POLD1, PLOD2,
KMT2B, ADAM15, HNRNPAB, NUCLEOLIN, GJB4, ATF3, ERRFI1, ZFP36, TBX21, LIG1, SH3PXD2B, PPP3R1, NID1, SLC39A14, KHSRP, PRPF8, ERF, CRTC2, CCDC9, ENTR1, BAG6, TOP3A, TNFRSF6B, NOC2L, FA2H,
ITPKC, CDC42EP1, WDFY4, UPF1, CEBPB, KLRG2, TYK2, RPTOR, COL17A1, KDM4B, TRIM28, SNRNP70, SRCAP, NOP2, C3, NELFB, PPRC1, EIF4A1, DUSP1, CCN1, LSM14B, ASXL1, ZNF598, NUP188, ZNF653,
NOP53, CHMP4B, CAPN15, CDC42BPB, CHTF8, ILF3, BNC1, FOXP4, DNM2, H1-10, CMIP, HK2, APBB2, SSRP1, HMG20B, GANAB, COL4A4, GJB3, CHTF18, LDLRAD3, DHX38, BRD1, GATAD2A, XPO6, IFFO2,
CSRNP1, TUBB4A, RPL7A, HNRNPUL1, GEMIN4, PLCG1, PEX5, DNMT1, CTB-50L17.10, OGFR, AARS1, PFKFB3, UBTF, OSMR, MAP2K1, SPRR1A, RARA, AHR, KIFC1, NR4A1, SRPX, PRPF19, HSPG2, PPP1R18, SIRPB3P,
RP11-415I12.2, ARC, ANGPTL4, MGRN1, PPP6R1, WWC1, SAMD1, DIDO1, HCFC1, AK4, NACC1, SGK1, CIZ1, HGS, ERN1, KANK4, IER2, ANKRD27, PGM1, TXNDC11, MED12, SLC7A5, POLR2A, MTA2, RHOB,
ATP11A, MATN4, TNIP1, CCAR2, MED25, NFKB2, AHCY, GGTLC4P, CDK5RAP2, FANCA, PFKP, ACKR1, CD83, ATP13A1, STK10, HYOU1, REXO1, NOLC1, PFKL, PCNX3, CDC37, PPP1R13L, TRAF7, TRABD, PFDN6

Transcription factor: MYC (MYC proto-oncogene, bHLH transcription factor)
